MP:0008866 chromosomal instability
Mus musculus, Enrichr library MGI Mammalian Phenotype 2017

Set type: genes associated with a phenotype

Genes (40):
- Aicda (activation-induced cytidine deaminase)
- Asz1 (ankyrin repeat, SAM and basic leucine zipper domain containing 1)
- Atad5 (ATPase family, AAA domain containing 5)
- Atm (ataxia telangiectasia mutated)
- Aurka (aurora kinase A)
- Brca2 (breast cancer 2, early onset)
- Brip1 (BRCA1 interacting protein C-terminal helicase 1)
- Bub1 (BUB1, mitotic checkpoint serine/threonine kinase)
- Cpap (centrosome assembly and centriole elongation protein)
- Ctc1 (CTS telomere maintenance complex component 1)
- Eef1a2 (eukaryotic translation elongation factor 1 alpha 2)
- Fen1 (flap structure specific endonuclease 1)
- Foxn1 (forkhead box N1)
- H2ax (H2A.X variant histone)
- Lig1 (ligase I, DNA, ATP-dependent)
- Lig4 (ligase IV, DNA, ATP-dependent)
- Mbd1 (methyl-CpG binding domain protein 1)
- Mcm2 (minichromosome maintenance complex component 2)
- Mcm3 (minichromosome maintenance complex component 3)
- Mcm4 (minichromosome maintenance complex component 4)
- Mcm6 (minichromosome maintenance complex component 6)
- Mcm7 (minichromosome maintenance complex component 7)
- Mcph1 (microcephaly, primary autosomal recessive 1)
- Mir155 (microRNA 155)
- Nabp2 (nucleic acid binding protein 2)
- Nbn (nibrin)
- Nek7 (NIMA (never in mitosis gene a)-related expressed kinase 7)
- Oga (O-GlcNAcase)
- Pinx1 (PIN2/TERF1 interacting, telomerase inhibitor 1)
- Pms2 (PMS1 homolog2, mismatch repair system component)
- Polb (polymerase (DNA directed), beta)
- Rad18 (RAD18 E3 ubiquitin protein ligase)
- Rnf168 (ring finger protein 168)
- Sgo1 (shugoshin 1)
- Terc (telomerase RNA component)
- Tert (telomerase reverse transcriptase)
- TP63
- Trp53 (transformation related protein 53)
- Trp53bp1 (transformation related protein 53 binding protein 1)
- Xrcc2 (X-ray repair complementing 2)
